# Primary Carcinoma

Organism: Homo sapiens
Source: DisGeNET, all sources
Class: Neoplastic Process

Score below 0.1, mostly text-mined (25):
- TP53 (tumor protein p53)
- BRAF (B-Raf proto-oncogene, serine/threonine kinase)
- ERBB2 (erb-b2 receptor tyrosine kinase 2)
- ATM (ATM serine/threonine kinase)
- ATP2A3 (ATPase sarcoplasmic/endoplasmic reticulum Ca2+ transporting 3)
- CLU (clusterin)
- COL11A1 (collagen type XI alpha 1 chain)
- DSP (desmoplakin)
- EGFR (epidermal growth factor receptor)
- FRA16D (fragile site, aphidicolin type, common, fra(16)(q23.2))
- GLI1 (GLI family zinc finger 1)
- IVL (involucrin)
- KRAS (KRas proto-oncogene, GTPase)
- SMAD4 (SMAD family member 4)
- MLH1 (mutL homolog 1)
- MMP7 (matrix metallopeptidase 7)
- TNFRSF11B (TNF receptor superfamily member 11b)
- PGR (progesterone receptor)
- S100A4 (S100 calcium binding protein A4)
- CCL2 (C-C motif chemokine ligand 2)
- TNFSF10 (TNF superfamily member 10)
- SQSTM1 (sequestosome 1)
- USP22 (ubiquitin specific peptidase 22)
- PRAME (PRAME nuclear receptor transcriptional regulator)
- MIR221 (microRNA 221)

UMLS: C1335475
